tau protein binding (GO:0048156)
Mus musculus, miEAA, GO Annotations indirect mature

microRNAs (35):
mmu-miR-329-3p, mmu-miR-466m-3p, mmu-miR-669f-3p, mmu-miR-758-3p, mmu-miR-19b-3p, mmu-miR-129-5p, mmu-miR-669c-3p, mmu-miR-7a-1-3p, mmu-miR-3093-5p, mmu-miR-466f-3p, mmu-miR-21a-3p, mmu-miR-709, mmu-miR-199b-3p, mmu-miR-467f, mmu-miR-344-3p, mmu-miR-7a-2-3p, mmu-miR-362-5p, mmu-miR-205-5p, mmu-miR-466o-3p, mmu-miR-155-5p, mmu-miR-495-3p, mmu-miR-15a-5p, mmu-miR-669c-5p, mmu-miR-124-3p, mmu-miR-669n,
mmu-miR-1192, mmu-miR-301b-3p, mmu-miR-466q, mmu-miR-140-3p, mmu-miR-497b, mmu-miR-324-3p, mmu-miR-362-3p, mmu-miR-18b-5p, mmu-miR-125a-5p, mmu-miR-18a-5p
